Organism: Homo sapiens
Source: Enrichr library lncHUB lncRNA Co-Expression
Set type: genes whose expression correlates most with the named gene across public RNA-seq samples
Resource: https://amp.pharm.mssm.edu/lnchub/

Genes (100):
ACVRL1, ADAM12, ADAMTSL3, ALG11, ANGPTL2, ANTXR1, APPL1, ARCN1, ARFGEF2, ARVCF, BCL2L11, BMPR2, BNIP5, BRPF3, CALHM5, CAPN7, CCN4, CERS6, COL1A2, COL22A1, COL25A1, COL6A1, COL6A2, COMP, CORIN,
CTSA, DBX2, DOK1, EDN3, ENG, F2RL2, FAM241A, FAM43B, FGF14, FGF5, FZD1, GATA5, GJA3, GPR107, HIF3A, HSPG2, IGF2R, INS-IGF2, ITGBL1, ITPRIPL2, JCAD, KCNA10, KCNK2, LPAR1, LRP1,
MAST3, MEOX1, MEOX2, MTX3, MXRA5, NPR1, OAT, OLFML2A, OLFML2B, OLFML3, PCSK5, PDGFRB, PGPEP1, PIK3R2, PLAGL2, POFUT1, POSTN, PPEF1, PRKAR2A, PRLR, PRRX2, PRSS35, PTPDC1, PTPRG, RERGL,
SCX, SETD2, SH2B3, SLC27A3, SPRED2, SPRY4, TASOR, TCF20, TCP10L2, TCP10L3, THBS4, TMEM244, TMPPE, TNMD, TRAM2, TREML2, TRIL, TRPS1, TULP4, USP12, VAV3, WWC3, ZBTB46, ZNF148, ZNF679

Set: LINC02278
